Organism: Drosophila melanogaster
Source: FlyBase phenotype annotations (phenotypic class, or the anatomical structure affected)

Genes whose perturbation gives this phenotype (3):
- l(2)gd1 (lethal (2) giant discs 1): l(2)gd1<1> PMID:2016052; l(2)gd1<d3> PMID:2016052
- Dll (Distal-less): Dll<17> (embryonic stage) PMID:22307614; Dll<7> (embryonic stage) PMID:22307614
- dco (discs overgrown): dco<18> PMID:2016052

Phenotype: dorsal organ
An external compound sense organ of the antenno-maxillary complex of the larval head consisting of two sensilla, a dome shaped cuticular process, and a region surrounding the base of the dome (Campos-Ortega and Hartenstein, 1997; Komarov and Sprecher, 2022). Each dome sensillum is innervated by seven circularly arranged triplets of olfactory receptor neuron dendrites (Komarov and Sprecher, 2022). Eleven sensory neurons of other modalities innervate six sensilla of each base region (Komarov and Sprecher, 2022; Richter et al., 2024).
Identifier: FBbt:00002655
Synonyms: antennales Organ; AntSO; DO; do; larval antennal sense organ
Parent terms: is a larval antennal segment sense organ; is a olfactory sensory organ; is a gustatory sensory organ; is a external compound sense organ; is a anterior ectoderm derivative; part of larval antenno-maxillary sensory complex
